cardiolipin biosynthetic process
Caenorhabditis elegans, Gene Ontology annotations

The chemical reactions and pathways resulting in the formation of cardiolipin, 1,3-bis(3-phosphatidyl)glycerol.

Identifier: GO:0032049
Parent terms: is a phosphatidylglycerol biosynthetic process; is a cardiolipin metabolic process
Aspect: biological process
Evidence codes: IBA biological aspect of ancestor; IEA electronic annotation; IMP mutant phenotype; ISS sequence or structural similarity

Genes annotated directly (3):
- Y71F9B.2 (Phosphatidate cytidylyltransferase, mitochondrial): involved in, IEA; ISS; IBA
- pgs-1 (CDP-diacylglycerol--glycerol-3-phosphate 3-phosphatidyltransferase): involved in, IEA; IBA
- crls-1 (Cardiolipin synthase (CMP-forming)): involved in, IMP PMID:22174409; IBA
